Organism: Mus musculus
Source: Alliance of Genome Resources disease annotations
Evidence codes: IEA electronic annotation; TAS traceable author statement

Associated genes (1):
- Hadha (hydroxyacyl-CoA dehydrogenase trifunctional multienzyme complex subunit alpha): implicated, TAS (Hadha<em1Mbg>) PMID:37644104 | implicated via orthology, IEA based on HADHA (Hsa)

Disease: long chain 3-hydroxyacyl-CoA dehydrogenase deficiency
A lipid metabolism disorder characterized by early-onset cardiomyopathy, hypoglycemia, neuropathy, and pigmentary retinopathy, and sudden death that has material basis in homozygous or compound heterozygous mutations in the gene encoding long-chain hydroxyacyl-CoA dehydrogenase. The effect of the mutation on enzyme activity results solely from a deficiency in long-chain 3-hydroxyacyl-CoA dehydrogenase.
Identifier: DOID:0061186
Synonyms: deficiency of long-chain 3-hydroxyacyl-coenzyme A dehydrogenase; deficiency of long-chain acyl-CoA dehydrogenase; LCHADD; LCHAD deficiency; LCHAD deficiency with maternal acute fatty liver of pregnancy; long-chain acyl-CoA dehydrogenase deficiency
Parent terms: is a autosomal recessive disease; is a lipid metabolism disorder
